Organism: Mus musculus
Source: Alliance of Genome Resources disease annotations
Evidence codes: IEA electronic annotation; TAS traceable author statement

Associated genes (3):
- Gjb2 (gap junction protein, beta 2): implicated, TAS (Gjb2<tm1Ugds>) PMID:12121617; TAS (Gjb2<tm1Ugds>) PMID:24333301 | implicated via orthology, IEA based on GJB2 (Hsa)
- Gjb3 (gap junction protein, beta 3): implicated via orthology, IEA based on GJB3 (Hsa)
- Gjb6 (gap junction protein, beta 6): implicated, TAS (Gjb6<tm1Kwi>) PMID:12490528; TAS (Gjb6<tm1.1Fama>) PMID:20858605 | implicated via orthology, IEA based on GJB6 (Hsa)

Disease: autosomal recessive nonsyndromic deafness 1A
An autosomal recessive nonsyndromic deafness that is characterized by prelingual onset with usually stable hearing loss and has material basis in mutation in the GJB2 gene on chromosome 13q12.
Identifier: DOID:0110475
Synonyms: autosomal recessive deafness 1A; AUTOSOMAL RECESSIVE DEAFNESS TYPE 1A; AUTOSOMAL RECESSIVE NONSYNDROMIC HEARING LOSS 1A; DFNB1A; digenic deafness GJB2/GJB3; digenic deafness GJB2/GJB6
Parent terms: is a autosomal recessive nonsyndromic deafness; is a digenic disease
